Gene list: MP_DECREASED_LIVER_GLYCOGEN_LEVEL
Species: Mus musculus
Database: MSigDB 2026.2.Mm, Mammalian Phenotype Ontology
Description: less than the normal concentration of a readily converted carbohydrate reserve in liver
Exact source: MP:0010398

Members (50):
- Abcb11 (ATP-binding cassette, sub-family B member 11)
- Abcg2 (ATP binding cassette subfamily G member 2 (Junior blood group))
- Acacb (acetyl-Coenzyme A carboxylase beta)
- Acta1 (actin alpha 1, skeletal muscle)
- Adcyap1 (adenylate cyclase activating polypeptide 1)
- Bcs1l (BCS1 homolog, ubiquinol-cytochrome c reductase complex chaperone)
- Cav1 (caveolin 1, caveolae protein)
- Cebpa (CCAAT/enhancer binding protein alpha)
- Cyth3 (cytohesin 3)
- Dgat2 (diacylglycerol O-acyltransferase 2)
- Dnajb9 (DnaJ heat shock protein family (Hsp40) member B9)
- Epm2aip1 (EPM2A interacting protein 1)
- Fabp3 (fatty acid binding protein 3, muscle and heart)
- Foxo1 (forkhead box O1)
- Fstl3 (follistatin-like 3)
- Gbe1 (1,4-alpha-glucan branching enzyme 1)
- Gck (glucokinase)
- Gckr (glucokinase regulatory protein)
- Gys2 (glycogen synthase 2)
- Hacl1 (2-hydroxyacyl-CoA lyase 1)
- Il6st (interleukin 6 signal transducer)
- Insr (insulin receptor)
- Klf15 (Kruppel-like transcription factor 15)
- Lmna (lamin A)
- Mad2l1bp (MAD2L1 binding protein)
- Mark3 (MAP/microtubule affinity regulating kinase 3)
- Mir122 (microRNA 122)
- Mrap (melanocortin 2 receptor accessory protein)
- Ninj2 (ninjurin 2)
- Opa3 (optic atrophy 3)
- Osmr (oncostatin M receptor)
- Pcca (propionyl-Coenzyme A carboxylase, alpha polypeptide)
- Pck1 (phosphoenolpyruvate carboxykinase 1, cytosolic)
- Pdk4 (pyruvate dehydrogenase kinase, isoenzyme 4)
- Pex1 (peroxisomal biogenesis factor 1)
- Pex11b (peroxisomal biogenesis factor 11 beta)
- Pik3c2g (phosphatidylinositol-4-phosphate 3-kinase catalytic subunit type 2 gamma)
- Pik3cb (phosphatidylinositol-4,5-bisphosphate 3-kinase catalytic subunit beta)
- Plau (plasminogen activator, urokinase)
- Ppara (peroxisome proliferator activated receptor alpha)
- Ppp1r3c (protein phosphatase 1, regulatory subunit 3C)
- Ppp1r3g (protein phosphatase 1, regulatory subunit 3G)
- Prkab2 (protein kinase, AMP-activated, beta 2 non-catalytic subunit)
- Sc5d (sterol-C5-desaturase)
- Slc30a10 (solute carrier family 30, member 10)
- Slu7 (SLU7 splicing factor homolog (S. cerevisiae))
- Twist2 (twist basic helix-loop-helix transcription factor 2)
- Wdfy2 (WD repeat and FYVE domain containing 2)
- Whrn (whirlin)
- Zbtb20 (zinc finger and BTB domain containing 20)
